endothelial cell activation
Macaca mulatta, Gene Ontology annotations

The change in morphology and behavior of an endothelial cell resulting from exposure to a cytokine, chemokine, cellular ligand, or soluble factor.

Identifier: GO:0042118
Parent terms: is a cell activation
Child terms with annotated genes: endothelial cell activation involved in immune response (1)
Aspect: biological process
Evidence codes: IEA electronic annotation; ISS sequence or structural similarity

Genes annotated directly (2):
- TGFBR1 (transforming growth factor beta receptor 1): involved in, ISS
- PPIA (peptidylprolyl isomerase A): involved in, IEA; ISS

Genes annotated directly: involved in, IEA (5):
- PRMT5 (protein arginine methyltransferase 5)
- BMPER (BMP binding endothelial regulator)
- HOXA9 (homeobox A9)
- CXCL10 (C-X-C motif chemokine ligand 10)
- FOXP1 (forkhead box P1)

Further genes annotated to more specific terms (1):
TCIM
